Organism: Xenopus tropicalis
Source: Gene Ontology annotations
Aspect: biological process
Evidence codes: IBA biological aspect of ancestor; IEA electronic annotation; IMP mutant phenotype

Genes annotated directly (5):
- sox4 (SRY-box 4): involved in, IBA
- ift122 (intraflagellar transport 122): acts upstream of or within, IEA
- sox12 (SRY-box 12): involved in, IBA
- sox11 (SRY-box 11): involved in, IBA
- shroom2 (shroom family member 2): acts upstream of or within, IMP PMID:16987870

Further genes annotated to more specific terms (11):
phactr4, prom1, prox1, rdh13, reep6, rpgrip1, rpgrip1l, rs1, tdrd7, ush1c, xirp1

GO term: camera-type eye morphogenesis
The process in which the anatomical structures of the eye are generated and organized. The camera-type eye is an organ of sight that receives light through an aperture and focuses it through a lens, projecting it on a photoreceptor field.
Identifier: GO:0048593
Synonyms: camera-style eye morphogenesis
Parent terms: is a eye morphogenesis; part of camera-type eye development
Child terms with annotated genes: lens morphogenesis in camera-type eye (3); embryonic camera-type eye morphogenesis (1); retina morphogenesis in camera-type eye (9)
